GO term: negative regulation of release of sequestered calcium ion into cytosol
Species: Sus scrofa
Database: Gene Ontology annotations
Description: Any process that stops, prevents, or reduces the frequency, rate or extent of the release into the cytosolic compartment of calcium ions sequestered in the endoplasmic reticulum or mitochondria.
Identifier: GO:0051280
Synonyms: down regulation of release of sequestered calcium ion into cytosol; down-regulation of release of sequestered calcium ion into cytosol; downregulation of release of sequestered calcium ion into cytosol; negative regulation of cytosolic release of sequestered calcium ion (Ca2+); negative regulation of cytosolic release of stored calcium ion (Ca2+); negative regulation of release of stored calcium ion (Ca2+) into cytosol
Parent terms: is a regulation of release of sequestered calcium ion into cytosol; is a negative regulation of calcium ion transmembrane transport
Regulates: negatively regulates release of sequestered calcium ion into cytosol
Aspect: biological process
Evidence codes: IEA electronic annotation

Genes annotated directly (1):
- FKBP1B (FKBP prolyl isomerase 1B): involved in, IEA
